# regulation of proteasomal ubiquitin-dependent protein catabolic process (GO:0032434)

Organism: Caenorhabditis elegans
Source: WormEnrichr library GO Biological Process 2018
Set type: genes annotated to a Gene Ontology biological process

Genes (17):
ari-1.1, ari-1.2, ari-1.3, ari-1.4, ari-2, C17H11.6, cdk-1, F56D2.2, F56D2.5, gsk-3, kin-19, mbk-2, nipi-3, pdr-1, tag-314, Y49F6B.9, zyg-11
